Organism: Homo sapiens
Source: Harmonizome dataset GAD Gene-Disease Associations
Set type: disease
Association: gene-disease associations curated from genetic association studies
Measurement: genetic association by data aggregation from genome-wide association and other genetic association studies

Genes (9):
- CATSPER4 (cation channel sperm associated 4)
- CMKLR2 (chemerin chemokine-like receptor 2)
- GNA12 (G protein subunit alpha 12)
- JAZF1 (JAZF zinc finger 1)
- LCORL (ligand dependent nuclear receptor corepressor like)
- NPR3 (natriuretic peptide receptor 3)
- PRKG2 (protein kinase cGMP-dependent 2)
- TMED10 (transmembrane p24 trafficking protein 10)
- UQCC1 (ubiquinol-cytochrome c reductase complex assembly factor 1)

Gene set: skeletal frame size
disease cluster belonging to disease group developmental (Genetic Association Database)
